Organism: Homo sapiens
Source: DisGeNET, all sources
Class: Disease or Syndrome

Score below 0.1, mostly text-mined (13):
- BDNF (brain derived neurotrophic factor)
- CYP1A1 (cytochrome P450 family 1 subfamily A member 1)
- EPO (erythropoietin)
- ESR1 (estrogen receptor 1)
- HMOX1 (heme oxygenase 1)
- IL6 (interleukin 6)
- MEFV (MEFV innate immunity regulator, pyrin)
- MIF (macrophage migration inhibitory factor)
- NGF (nerve growth factor)
- OPRM1 (opioid receptor mu 1)
- CCL11 (C-C motif chemokine ligand 11)
- TNF (tumor necrosis factor)
- ZMIZ1 (zinc finger MIZ-type containing 1)

Disease: Primary dysmenorrhea
UMLS: C0149875
